FOXN1 (forkhead box N1)
Homo sapiens, ChEA3 tissue library, urinary

Content: genes co-expressed with the factor in samples of this tissue

Co-expressed genes (300):
RP11-347H15.1, AC007742.3, ELOCP26, KRT4, KRT15, FABP12, PITX1, RP11-61D1.2, LGALS7B, S100A8, RHOV, GABRQ, PGLYRP3, CYMP, S100A9, GBP6, PRYP3, CASP1P2, SACK1C, GM2AP1, PRY, ZNF750, PKP1, KRT13, CDY5P,
CDY9P, VSNL1, FABP5P7, DSG3, HR, CALML3, TRIM29, HES2, RPS2P25, SLC25A5P4, ADH7, BARX2, RP11-373A6.1, RP11-368J22.2, TMEM79, SFN, CRYBG2, RP1-20N18.10, KRT5, LY6D, LYPD3, KRT16, CSTA, HS3ST6, DUX4L7,
SMCP, CAPNS1P1, TMPRSS11A, LGI3, CYCSP6, KRT6C, RNASEH2CP1, RARG, RP11-754I20.1, P2RY2, FXYD6P1, CARD18, RP13-362E11.3, CERS3, PGBDF, DSP, AC010677.5, OR7M1P, AC012078.2, ZNF185, VN1R21P, FABP5, SULT2B1, DUX4L8, RP11-191A15.1,
H3C4, H3C11, CARS1P2, RP11-23B5.2, KRT6B, SH3PXD2A, MMP28, ALOX15B, CLEC2A, RPL31P53, ANXA1, A2ML1, SERPINB3, OR4A1P, CRABP2, KLK12, CT45A10, KLK11, HSPB1, TP53AIP1, PITPNM3, NOTCH1, ARSFP1, DSC3, REEP4,
DUOX1, LAD1, TINCR, GUCY2D, ANXA8L1, DUX4L20, DUX4L22, DUX4L23, DUX4L24, LRATD1, DBX2, ZNF385A, NMU, ZBTB7C, SPRR2C, OTOP3, PKP3, SERPINB12, SPRR1B, CELSR2, GJB5, MREG, KCNK7, TTC22, DSC2,
RNF19BPX, RIPK3, JUP, MYH1, FUT3, CARD17P, SPRR2A, BICD2, S100A12, MUC21, ZBTB7B, RYR1, SMARCE1P2, NCK2, MYH4, PGLYRP4, ALDH3B2, DUOXA1, NECTIN1, RP11-471M2.4, SOX15, SLC9A3P2, RP11-48O20.5, CICP19, NRARP,
TMEM229B, FOXL2, RP11-539E17.3, MPP7, SAGE1, EPHA1, RP11-572H4.1, IRX5, CUL9, CRACDL, PPL, MALL, PERP, IPPK, CYSRT1, SLC1A3, ANXA8, ACTG1P12, CASP1, RP6-60B16.1, USH1G, PRYP2, RAPGEFL1, MAB21L4, GM2A,
SDR9C7, CRYBG1, SYT7, ARHGEF37, CIMAP2, RHOD, CDC42BPG, RP11-758M4.3, RAB7B, SYTL1, NBEAL2, SERPINB1, GALNT5, PRSS12, RAB3D, H1-5, RP1-85D24.1, SLC6A10P, TMPRSS11F, NCCRP1, FAT2, ATP2A1, CLCA3P, PCDHB8, CAMSAP1,
TBCD, KRT16P3, NOTCH3, RP11-457P14.6, CDCA4P2, MSGN1, INPP5D, CAPNS2, IGLL4P, WNT10A, HEBP2, AC087651.1, ASPG, EPHB3, CLDN7, PLEKHN1, CXCR2, TFAP2E, ADCY7, MKNK2, FZD10, TNK1, USP9YP29, PLCD1, MYH13,
PACSIN3, TMPRSS11E, SCEL, SRY, RP3-393B19.1, FXYD5, ACTG1P10, DEFB126, ZNF219, RP11-152F13.13, TAS2R62P, CT45A5, RP11-289E15.1, ABTB3, CLTB, SACK1B, SPINK5, TPD52L1, AQP3, RP11-25P11.2, TAS2R60, GAS2L2, TNNI2, S100A14, CTC-458A3.1,
C6orf132, ARHGEF19, USP9YP15, RP11-131M6.3, GOLGA2P10, VPS18, CACNA1S, NIBAN2, MBD2, PGD, LRP1, S100A16, CTC-830E23.1, FXYD3, AADACL2, RP5-1033K19.2, WI2-88277B6.1, RP1-20N18.4, TGM1, TOM1L2, CDC42EP1, AC004951.5, H3-4, TP53INP2, PRICKLE3,
RP11-432M8.17, CNOT12, TRIM49D2, LIMK2, PADI1, DHRS7C, MARK2, PPP1R13L, RP11-696N14.3, CSRP3, VDAC1P6, INKA1, TNNT3, TJP3, SERPINB13, PHLDA3, OLFML2A, MAPK13, LRRC4, SACK1G, FHIP1A, EHF, MICALL1, TMPRSS11D, ADAMTSL5
